microRNA set: virus receptor activity
Species: Homo sapiens
Database: miEAA, miRPathDB GO Molecular function mature

microRNAs (5):
hsa-miR-125a-5p hsa-miR-146a-5p hsa-miR-155-5p hsa-miR-302b-5p hsa-miR-302d-5p
